# Progeroid facial appearance

Organism: Homo sapiens
Source: Enrichr library DisGeNET
Set type: genes associated with a disease
Resource: https://www.disgenet.org

Genes (11):
B3GALT6, B4GALT7, ERCC3, ERCC6, ERCC8, KCNJ6, LMNA, LMNB2, RNF113A, WRN, ZMPSTE24
